Organism: Homo sapiens
Source: Harmonizome dataset CCLE Cell Line Gene Expression Profiles
Set type: cell line
Association: gene-cell line associations by differential expression of gene across cell lines
Measurement: gene expression by microarray

High expression (339):
SPTLC3, PDILT, ADCY8, RAI2, AJAP1, OR2M4, RIN1, FKBP1A, CENPB, SNED1, FOXF2, SHISAL1, ELK3, COLEC12, LINC00102, TMEM158, NUMB, CORO2B, SNPH, SLC35E4, TPM4, SMTN, CLMP, RGS17, RGS3,
NRG2, MAVS, NPRL3, RAB11FIP5, PDGFRA, MAMSTR, OPTC, AP1M1, SH3GL1, FOXC2, GABRB1, VEGFB, RBPJ, BROX, STEAP3, E2F7, SYNJ2, GRIN2A, CCDC92, SMIM11, MMP3, MVP, FLT3LG, LTBP1, C11orf68,
SETD1A, ZNF583, HCFC1R1, HCN2, GEM, PCDHGB7, PKM, PDE6C, CFL1, CPXCR1, FOXM1, FZD8, MTCL2, WASHC3, PRKACA, SLC61A1, ROS1, PLPPR2, TMEM255B, CSN1S1, NPTX1, ABCC1, PCDHGC3, SH3BGRL3, LMNB2,
FST, PHLDA1, MAP4K4, BTBD2, TUBA1C, ZHX3, SEMA6D, SH2B3, PTMS, NAV3, TBC1D10B, ZFP91, CD68, SS18, STX4, MYO9B, DSTNP2, FAM161B, NPC1, FBXL7, CALHM4, PIP5K1C, PPP1R15A, NRSN2, ITGA5,
PIK3R2, HGS, RAB31, A1BG-AS1, SOD3, FZR1, DPP9, GDF5, APPL2, NGEF, MON1A, ARL2, SPACA7, KCNF1, CAPNS1, GET3, RANGAP1, PTPN11, LILRA3, HAS2, NTNG1, ANKRD29, RPTOR, HSCB, CEP19,
NABP2, ABCC9, SCAMP4, DSEL, ZNF385D, LIMK1, FBRS, ZNF668, CFAP97D1, FOSL2, SNX21, LUZP2, HPCAL1, XYLT1, ACO1, C18orf54, PLEC, COPRS, ANGPTL2, NIM1K, YWHAE, EPG5, SMIM29, RASD2, NR1D1,
RNH1, IFT46, CHMP7, UAP1L1, LOC100126784, IL2, LOC388942, ZMIZ1, TMPRSS15, ITPR3, PCDHB15, MIR100HG, NDP, ARHGAP22, CDC25B, BRSK1, SNAPC2, RTN4, MOB2, DMP1, LOC100652931, DKFZp434L192, LRRC15, HECTD3, C1orf94,
RAB21, SCAF1, ZSCAN30, LRRC46, LOC643733, HSPB6, CA5B, HPS3, CAPN15, DLGAP4, ANO8, FLG2, IGSF9B, ZNF575, SYNC, PRKCSH, RAB1B, LRRN4CL, LZTR1, TUBA1B, ERCC4, CTTNBP2, HTR7P1, COPS7A, IGHV3-72,
FDX2, TAOK2, MAP2K2, ZNF229, LOXL1, CBLN2, TCF7, LPAR1, PCNP, ARL13B, SGSH, ACTB, MAPKAPK3, FOSL1, BAP1, CARM1, DOK5, STUB1, C21orf91, TPX2, RANBP3, DSN1, TWIST2, DNER, LOC145694,
FABP3, RORB, NCAM2, CPZ, GLIPR1, XRCC1, TSLP, HK1, LOC100506368, LINC00550, KCNK6, WDR7, RND3, DRAP1, CLSPN, PKD1, STX1A, PNPLA6, FDCSP, MDGA2, SLC26A4, ELMOD3, ZNF549, KANK2, KCNMA1,
TBC1D23, PHLDA2, DTNA, AP2A1, MAPK7, PPARD, RUNX2, ITGA10, ZNF628, EPOR, FLOT1, PRR14, BMERB1, TMCO4, RAB27B, FUCA2, ATG9A, RNF112, SYNJ1, PSMD6, RSPO2, C19orf44, SLC4A7, PLEKHM2, ABHD8,
ADTRP, PARP3, SLC37A2, PRKCA, LRRTM4, PDZRN3, ANTXR2, TCEAL1, CALR, PRRX1, GFER, ETV1, INO80E, DCTN1, FAM234A, CSF1, P3H3, VCL, MAGEB6, ZNF521, HMGA2, PUS7L, DUSP7, MKRN7P, VASN,
CARD16, EIF4G2, VAMP3, ZNF747, TRIM3, TMEM214, PPP4R1, APCDD1L, MEA1, TTPAL, DNAH11, LOC340107, TMEM132B, ONECUT3, VAC14, PCNX3, DMRTA2, MOCS2, PRR16, ZBTB7A, RAB23, SPRYD4, ATN1, FBXO36, PAQR5,
WHRN, NKX2-2, TAF6, COL6A2, NT5E, NRM, RHBDF1, COL6A1, SLC9A9, ZNF410, PLPP3, ATP6V1D, LINC00311, HTN3

Low expression (829):
MYL12A LOC283887 PLEKHG3 CD53 CCDC85C SMTNL2 ABCD4 LOC648691 MDS2 LOC286177 UPK1A SH3BP2 LOC285627 GCGR SMIM21 SEC24B-AS1 IL17F EGFLAM BCORP1 OR5P2 ALLC GJA10 MED12L DCHS2 ZFYVE27
CRYZ UNC79 FPGT LOC728743 PRSS58 EML2 OR5J2 ARHGDIG RD3 LMAN1L FLJ25758 ADARB2-AS1 TMEM72-AS1 CHRNB3 SEMA5B PPP3R2 TYW3 IQSEC1 IHO1 TGIF2 VRK2 GH1 MAP3K10 CLEC4E PASD1
THUMPD2 MGC2889 NTRK2 RPL13AP17 ADAM29 ANO4 PROKR2 SLC24A2 HYKK RBM7 FAM81A KCNJ16 LOC100049716 HDC TDH FFAR1 BRS3 SULT1A2 ADAMTS17 KCNC1 IAPP KCNA4 OR14J1 EFCAB13 HAR1A
LCA5L SSR4 NKX2-5 MAGEB3 PKDREJ NAT2 TMPRSS6 LINC00479 MEP1A CHST10 DAP3 USF3 GALR3 SPTB GAL3ST3 PRDM7 YPEL1 NETO1 MYO7A C9orf72 AQP1 ANKMY1 MLIP MOS CEP44
LINGO2 TLR8-AS1 SLC29A3 NXNL1 ADGRG2 IGHM TPH2 MBNL2 ARMC3 PRKAB2 MOAP1 RTP1 TAAR8 C3orf36 SOCS7 HMGB3 OR51I1 CEACAM7 PLD6 LRRN2 SERPINA4 PIGC SCAMP5 OR1I1 N4BP2
SORBS1 CXCR1 DSCAM-AS1 ATAD3C LOC100506585 SLC28A2 PPP1R17 ATP7B ASGR1 ZMYM2 LOC100506271 CNNM4 TIPRL CSF3R PABPC1L2B CD72 SERPINB13 GPLD1 VNN2 SH2D3C TECTA ASIC5 SNX12 DRC7 WDR64
LINC02210 TEX14 TMED8 SPHAR GPR88 FAM131B PCDH12 KLHDC9 FGF4 LRRC8B TSSK3 CDC20B PRM1 ADGRF3 ITPK1 DNAAF1 LINC00427 S100A7A MAP10 KCNC3 TMPRSS5 TMEM37 ASGR2 PLK5 FREM1
KRTAP4-6 UTS2R LGALS8-AS1 TREML1 TMCO6 ATP4A TRBV10-2 LGALS4 RDM1 CREG1 LOC646762 DRD3 MCF2L PRSS36 GHRHR TBX19 ASB16 SPRN GRID1 ADGRD1 HCAR1 COX4I2 CELSR2 DNAH8 KLHL25
CILP2 LOC100506882 CTSW PTPN4 TRAV24 RAB4A PLAC4 UNC45B SLC25A15 HOMEZ TMTC4 ABCG5 BCL2L15 VANGL2 CYP1A2 EPB41L4A-AS1 PRKN LOC285593 MYCL RDH13 PTPRN ATP11A ATP5MG MB LOC145783
ETNPPL PCDHB1 WNT10A DTX2P1-UPK3BP1-PMS2P11 ADAM2 OR2F1 ERP44 CASTOR3P SLC34A1 PCSK6 HTR3A LOC286178 ZAR1 ADGRG4 ADAM18 ARHGAP5-AS1 EMILIN2 P2RY4 HSD11B1 EGFL6 KLF11 TOMM20 PI3 LOC143188 LOC100506675
NT5C1A FAM135B LINC02961 OTUD4 STKLD1 FAM30A C11orf71 PARP15 SLC4A1 CHST6 HUNK HAPLN3 NT5C2 FERD3L PIK3IP1 HOXD3 RPP25L HIPK4 CLDN7 TENT5D CNNM1 FAM117B TBC1D26 DUSP8 CELA3A
CROCCP3 APOC1 CAAP1 IL2RG WWC1 CDKN2B-AS1 KRTDAP MELTF MFNG STOML3 COG2 RCOR2 PRAG1 AP3B2 FLJ38379 SLC22A16 FAM90A1 GPM6B PMPCA SYT13 CRB1 SEMA4G H1-6 S100P ANOS1
SLC75A1 IER3 KCNT1 ST8SIA2 NKPD1 KRT82 KRTAP8-1 FUT6 TTTY12 RPL31 KCTD19 RIC3 YME1L1 TRAV23DV6 TRAPPC6A GPR21 SOX10 OR8B8 OR8B2 WNK3 HPGDS HCN4 LOC100130111 CALML6 KIF5A
SAMD14 MST1 TEX22 IKZF1 KSR2 GBA3 LIPE PRSS8 SPINK13 LINC00208 APBB1IP CD300LB PRAC1 ABCC8 DKFZp451B082 RPL3L GUCY2D GPR34 DMTN TRIM48 CHST5 TMEM88 CTSH JMJD7 SACK1H
ATP5MC3 NEK8 RPL10L MS4A3 PGAP3 LDLRAD4 SLC7A4 REM2 HS3ST6 NOVA2 OR12D3 C4BPA FLVCR1-DT MYO15B IGLV3-1 TIE1 BOD1L2 RHBDL3 SAXO4 MUC5B RPS6KA6 BARHL1 KLK2 DAPP1 ZP2
TMC5 MAGEL2 RAB6B SEMA4A LOC100506172 WNT2 SHROOM4 CIMIP2C FGD5 PLA1A SLC22A9 GLIS3-AS1 PRSS3 ICOS ZBED6 OR8G1 TAC3 KIF19 CEACAM5 ENHO DNPH1 BEAN1 OR2B2 ITLN1 ALDH5A1
NPAP1 PRLH MIR9-1HG ASB10 STXBP2 ASB13 CMTM8 KIAA0319 SEZ6L SNHG28 STRBP ACVR2B TRPC3 TRIM67 ATOH7 FLVCR1 MX2 DHCR7 CACNB2 MTHFD2 HRH3 DEFA6 EXD1 DNASE1 IL17RD
HTR1D RNF32-DT RET SIGLEC1 NETO2 BRSK2 CEACAM8 RPS14 LOC100130872 IL12RB2 CST13P RANBP17 ADAP2 LY6S-AS1 PIP5K1A HRCT1 LINC00293 NUP133 PALD1 UBAP2 LRP3 CD300LG EXOC6 ZMYND12 SLIRP-OT1
EXOC3L2 DIPK1C CSN3 EFNB3 LOC100507291 GVINP1 CDH23 RAB15 TP53AIP1 LAMB2P1 DOK7 CLDN10 SEPTIN6 INPP5D CTSE CDH17 C2CD4A ANP32D BEST1 P2RY12 CLDN18 PCDHGC4 PDE6G GZMM PTPRB
FAM174B MMP9 OVOL1 RGS8 ASPG FOCAD LOC100506797 SPATA17 CCND2 PPP4R1L TLL1 MRGPRX4 SNAPC4 CNTN2 CNTN4 PDE4D OR51B5 DRD5 SIGIRR SH2D2A FAM241B KCNK3 TBC1D30 SNRPE MRS2
NRCAM PROM2 POU2AF2 TRPM3 DUSP22 TREML3P LINC02907 GRIN2B PNKD PPIL6 CXCR4 SLC25A48 PWWP3B FAM9B VSIG1 MCF2 SLC34A3 SDC3 WFDC3 PTK6 SALL3 RIOX1 AMN1 ENOSF1 ARL6IP4
LINC00458 LEMD1 DDX53 DNAI7 LRRC63 CYP2B6 SCYL3 SGPP2 TTLL10 CTNNBIP1 RBM38 FRMPD3 SETDB1 PRPS2 CLVS2 WFDC8 TMPRSS11D TNS4 BPIFA1 FAT2 BTG2 UBAP1L USP44 ATP6V1C2 CDHR1
TAF15 CES3 GOPC INSL5 ST6GALNAC1 CLIC6 RNF133 ODF4 AP1G2 SLC5A5 PPP1R27 KCNJ1 CNGA1 CLPS IGSF3 S1PR5 OTUD7A N4BP2L2 SCARA5 HSD17B1 DDX42 RSPH14 NSUN5 RHOXF1 OR6W1P
WT1-AS EPB41L5 RPL22 RAB3C RNASE3 SERPINA6 BLOC1S4 OR2H2 MEGF11 OR10J1 ODR4 CRY2 MID2 OR4N4 KRTAP4-1 IDI1 TMEM168 LINC00515 AACS POM121L2 VAV1 IRAG1-AS1 ZC3H13 SHANK3 ASIC2
CLXN NCAN IGLV1-40 RAMP2 TEX101 EXO5 STAC2 RBM27 RAB11FIP1 LOC339874 SOX6 INSM2 GRB7 HMGCS2 CCR4 NIPSNAP2 CPNE5 DPM3 ACKR1 GARIN5B MCF2L2 HCG26 TAF1 TM6SF2 CNTN3
SLC28A3 CATSPERG OR2S2 CHD7 AQP3 ELF3 C16orf46 NCR1 DDC CACNG6 DLK2 LINC02875 CX3CR1 SNTG2 TREML4 KRTAP17-1 MLXIP MYO3B TMEM74B MYBPH LUZP4 ANKRD35 SFTPD C3orf70 LPAR5
TMEM94 MYH14 SERPINA9 UTP14A SLC6A3 TNFSF15 MUCL1 ZBTB10 ACBD4 OR51M1 TSBP1 RIPK3 RPL32P3 C7orf33 WNT4 GRIN2C SMPX LOC286114 GDPD1 NUDT13 PRR5 ROR2 CAPS2 GPR27 MYO16
CDC42BPG GABRA2 ANKRD22 SALL2 TFR2 TMEM121B ADCY7 XG SLC25A25 TMEM177 TTR C8A B4GALNT3 OR1A2 LRP5 GPR31 TFDP3 DENND10P1 EPS8L3 IFNAR2 QTGAL TSPAN14 LINC00330 KPLCE CR1
LINC00261 FMNL1 COMMD6 ADCK1 SLC4A5 FCMR TMEM220 MIR497HG CRYBG2 FAM181A SULT1C4 SPTBN5 LOC339166 SLC67A1-AS MALRD1 KRTAP4-3 ELF2 LOC221122 COX7C TLR10 PTGIR LOC100130950 PENK UFC1 BCORL1
FOXE1 KLHDC7B RASL10A CSTL1 GDPD5 STAP2 MOB3B AKAP6 GYG2 AFMID SALL4 PON3 SPATA31D1 SFT2D3 DDN SYNGR1 SULT4A1 HAGLR PTPRF TADA1 KRTAP3-3 ZBTB5 UTP14C MTMR7 LOC340357
DNAH1 DLX6 FLI1 RAB32 LRPAP1 PPARGC1B RSPO4 MIR600HG LRRC19 NSUN5P1 INPP5J RBL2 CYB5A LOC283856 TTLL2 TMEM196 CCDC3 ZFP64 DCAF12 ING4 OSBPL9 TRIL NDUFS6 ALOXE3 MZT2A
POLR1D HOXA2 RFPL3S PIRT TGDS CD48 FLJ22184 NR5A2 ZC3H11A NUDCD2 LOC100130502 SYNDIG1L DNMT3L CFAP57 FDXR SERPINC1 CABP7 PHYKPL SFXN4 VIPR1 MBP SH2D4B PLAA RBM23 FA2H
TBC1D10C TMEM86A CRB3 MLC1 N4BP1 MIEN1 MEDAG GCOM1 GRP TASP1 SHC2 EPHA1 SLC45A3 ATP5MC1 TNFRSF8 C8orf74 SDK1 DRD2 TXK C19orf73 KCNJ11 KBTBD12 MC2R KRTAP4-2 CFAP20
EIF1AX LOC100506858 SYTL5 SAP18

Gene list: U118MG
Human neuronal glioblastoma (grade III) cell line. (BRENDA Tissue and Enzyme Source Ontology, BTO_0004605)
